Organism: Canis lupus familiaris
Source: Gene Ontology annotations
Aspect: biological process
Evidence codes: IEA electronic annotation

Genes annotated directly (1):
- MEPCE (methylphosphate capping enzyme): involved in, IEA

Further genes annotated to more specific terms (54):
EXOSC6, METTL16, EXOSC2, LOC102152097, INTS2, TUT1, POLR3B, A0A8I3N710, EXOSC5, NHP2, A0A8I3NHA0, SNAPC1, INTS14, INTS1, SNAPC5, INTS12, INTS8, A0A8I3S594, INTS5, INTS6, ELL, A0A8I3N2N4, LOC100685895, DKC1, EXOSC4,
INTS9, SNAPC2, INTS3, TOE1, A0A8I3NL68, INTS13, INTS6L, NOP10, USPL1, ICE2, EXOSC8, EXOSC9, EXOSC7, LARP7, EXOSC3, ELL2, METTL4, EXOSC10, ELL3, A0A8I3RYX8, USB1, INTS11, INTS10, RPAP2, ZCCHC7,
A0A8I3P2I6, ICE1, INTS7, SNAPC4

GO term: snRNA metabolic process
The chemical reactions and pathways involving snRNA, small nuclear RNA, any of various low-molecular-mass RNA molecules found in the eukaryotic nucleus as components of the small nuclear ribonucleoprotein.
Identifier: GO:0016073
Synonyms: snRNA metabolism
Parent terms: is a RNA metabolic process
Child terms with annotated genes: snRNA transcription (15); snRNA catabolic process (2); snRNA processing (38)
